Organism: Homo sapiens
Source: Harmonizome dataset InterPro Predicted Protein Domain Annotations
Set type: protein domain
Association: protein-protein domain associations by sequence similarity to domain signatures
Measurement: association by computational motif search

Genes (7):
- ZC3H12D (zinc finger CCCH-type containing 12D)
- NYNRIN (NYN domain and retroviral integrase containing)
- KHNYN (KH and NYN domain containing)
- ZC3H12B (zinc finger CCCH-type containing 12B)
- ZC3H12C (zinc finger CCCH-type containing 12C)
- ZC3H12A (zinc finger CCCH-type containing 12A)
- N4BP1 (NEDD4 binding protein 1)

Gene list: Ribonuclease Zc3h12a-like
Link: https://www.ebi.ac.uk/interpro/entry/IPR021869
